# pheromone-induced cell cycle arrest: decreased

Organism: Saccharomyces cerevisiae S288C
Source: Saccharomyces Genome Database phenotype annotations

Arrest of the cell cycle that occurs in response to the presence of mating pheromones from cells of the opposite mating type.

Genes whose perturbation gives this phenotype (13):
- MCM1 (transcription factor MCM1): reduction of function, classical genetics PMID:12509445
- STE50 (Ste50p): null, classical genetics PMID:16337230
- PEP5 (tethering complex subunit PEP5): reduction of function, classical genetics PMID:3524852
- DIG1 (Dig1p): overexpression, classical genetics PMID:8918885
- GAA1 (GPI-anchor transamidase subunit GAA1): reduction of function, classical genetics PMID:3524852
- BNI1 (formin BNI1): null, classical genetics PMID:15961405
- CLN2 (cyclin CLN2): activation, classical genetics, requires 3-fold higher concentration of alpha factor for cell cycle arrest PMID:2569741; activation, classical genetics, failure to undergo stable G1 phase cell cycle arrest PMID:8599119
- CDC42 (Rho family GTPase CDC42): reduction of function, classical genetics, alpha-factor (6μM), slightly reduced halo PMID:31940256; reduction of function, classical genetics, alpha-factor (6μM), reduced halos PMID:31940256; reduction of function, classical genetics, alpha-factor (6μM), reduced halo; 50% of cells do not form shmoos PMID:31940256
- STE20 (mitogen-activated protein kinase kinase kinase kinase STE20): null, classical genetics, alpha-factor (6μM) PMID:31940256
- POG1 (Pog1p): overexpression, classical genetics, decreased alpha-factor induced G1 phase arrest observed in an sst1 null background PMID:9927449
- FAR3 (Far3p): null, classical genetics PMID:8913737
- STE2 (alpha-factor pheromone receptor STE2): reduction of function, classical genetics PMID:17176053
- SIR2 (NAD-dependent histone deacetylase SIR2): null, classical genetics, alpha factor (9.6μg/ml), lack of accumulation of cells in the G1 phase of the cell cycle following alpha factor treatment PMID:41423278

Further genes annotated to more specific terms (1):
STE3

Child terms with annotated genes: pheromone-induced cell cycle arrest: decreased (A-factor) (1); pheromone-induced cell cycle arrest: decreased (WHWLQLKPGQPMY) (1)
